Organism: Mus musculus
Source: Gene Ontology annotations
Aspect: molecular function
Evidence codes: IBA biological aspect of ancestor; IDA direct assay; IEA electronic annotation; ISO sequence orthology; ISS sequence or structural similarity

Genes annotated directly (2):
- Sars1 (seryl-tRNA synthetase 1): enables, IDA PMID:1918033; IEA; ISS; IBA; 1 more
- Sars2 (seryl-aminoacyl-tRNA synthetase 2): enables, IEA; ISS; IBA; ISS PMID:10764807

GO term: serine-tRNA ligase activity
Catalysis of the reaction: ATP + L-serine + tRNA(Ser) = AMP + diphosphate + L-seryl-tRNA(Ser). Also catalyzes the formation of L-seryl-tRNA(Sec) from tRNA(Sec), the special tRNA for selenocysteine.
Identifier: GO:0004828
Synonyms: seryl-tRNA synthetase activity
Parent terms: is a aminoacyl-tRNA ligase activity
